GO term: fertilization
Species: Caenorhabditis elegans
Database: Gene Ontology annotations
Description: The union of gametes of opposite sexes during the process of sexual reproduction to form a zygote. It involves the fusion of the gametic nuclei (karyogamy) and cytoplasm (plasmogamy).
Identifier: GO:0009566
Synonyms: syngamy
Parent terms: is a reproductive process; part of sexual reproduction
Child terms with annotated genes: single fertilization (25)
Aspect: biological process
Evidence codes: IC inferred by curator

Genes annotated directly (1):
- inpp-5K (Inositol polyphosphate 5-phosphatase): involved in, IC PMID:19781942

Further genes annotated to more specific terms (25):
- lis-1 (Lissencephaly-1 homolog)
- zen-4 (Kinesin-like protein)
- cyb-3 (G2/mitotic-specific cyclin-B3)
- let-92 (Serine/threonine-protein phosphatase 2A catalytic subunit)
- trp-1 (Transient receptor ion channel domain-containing protein;Transient-receptor-potential-like protein)
- par-5 (14-3-3 domain-containing protein;14-3-3-like protein 1)
- egg-2 (LDL receptor repeat-containing protein egg-2)
- dnc-2 (putative dynactin subunit 2)
- spe-11 (Spermatocyte protein spe-11)
- rab-6.1 (Ras-related protein rab-6.1)
- tac-1 (Transforming acid coiled-coil-containing protein 1)
- syx-4 (Putative syntaxin-4)
- cyk-1 (WAPL domain-containing protein)
- dnc-1 (Dynactin subunit 1;Dynein associated protein domain-containing protein)
- zyg-12 (Zygote defective protein 12)
- anc-1 (Calponin-homology (CH) domain-containing protein;KASH domain-containing protein;Nuclear anchorage protein 1)
- spe-9 (Sperm transmembrane protein 9)
- spe-42 (Dendritic cell-specific transmembrane protein-like domain-containing protein)
- spe-38 (uncharacterized protein)
- rab-11.1 (Ras-related protein rab-11.1)
- sep-1 (Separin homolog sep-1)
- ify-1 (Securin-like protein)
- mat-1 (Cell division cycle protein 27 homolog)
- spe-41 (Transient receptor ion channel domain-containing protein)
- egg-1 (LDL receptor repeat-containing protein egg-1)
